Gene list: Calnexin/calreticulin cycle
Species: Homo sapiens
Database: Harmonizome dataset Reactome Pathways 2024
Link: https://reactome.org/PathwayBrowser/#/R-HSA-901042
Set type: pathway
Association: protein-pathway associations from curated pathways
Measurement: association by literature curation

Genes (26):
- PDIA3 (protein disulfide isomerase family A member 3)
- OS9 (OS9 endoplasmic reticulum lectin)
- DERL2 (derlin 2)
- RNF185 (ring finger protein 185)
- RNF139 (ring finger protein 139)
- EDEM3 (ER degradation enhancing alpha-mannosidase like protein 3)
- UBA52 (ubiquitin A-52 residue ribosomal protein fusion product 1)
- GANAB (glucosidase II alpha subunit)
- MARCHF6 (membrane associated ring-CH-type finger 6)
- RPS27A (ribosomal protein S27a)
- EDEM1 (ER degradation enhancing alpha-mannosidase like protein 1)
- RNF103 (ring finger protein 103)
- SEL1L (SEL1L adaptor subunit of SYVN1 ubiquitin ligase)
- RNF5 (ring finger protein 5)
- MAN1B1 (mannosidase alpha class 1B member 1)
- PRKCSH (PRKCSH beta subunit of glucosidase II)
- UGGT1 (UDP-glucose glycoprotein glucosyltransferase 1)
- AMFR (autocrine motility factor receptor)
- CALR (calreticulin)
- SYVN1 (synoviolin 1)
- UBB (ubiquitin B)
- TRIM13 (tripartite motif containing 13)
- CANX (calnexin)
- UBC (ubiquitin C)
- EDEM2 (ER degradation enhancing alpha-mannosidase like protein 2)
- UGGT2 (UDP-glucose glycoprotein glucosyltransferase 2)
